# formation of cytoplasmic translation initiation complex

Organism: Saccharomyces cerevisiae S288C
Source: Gene Ontology annotations
Aspect: biological process
Evidence codes: IBA biological aspect of ancestor; IDA direct assay; IEA electronic annotation; IGI genetic interaction; IMP mutant phenotype

Joining of the large ribosomal subunit with the translation preinitiation complex, with release of IF2/eIF2 and IF3/eIF3 or IF5B/eIF5B. This leaves the functional ribosome at the AUG, with the methionyl/formyl-methionyl-tRNA positioned at the P site.

Genes annotated directly (4):
- FUN12 (translation initiation factor eIF5B): involved in, IDA PMID:12008673; IMP PMID:12507428; IMP PMID:17189426; IMP PMID:17242201
- RPG1 (translation initiation factor eIF3 core subunit a): involved in, IBA; IEA
- TIF11 (translation initiation complex factor eIF1A): involved in, IMP PMID:16461768; IGI with FUN12 PMID:17242201; IMP PMID:20048003
- TIF5 (translation initiation factor eIF5): involved in, IDA PMID:12008673; IBA

Genes annotated directly: involved in, IEA (5):
TIF35, PRT1, HCR1, TIF34, NIP1

Identifier: GO:0001732
Synonyms: cytoplasmic translation initiation complex assembly
Parent terms: is a protein-RNA complex assembly; part of cytoplasmic translational initiation
